# calcium ion binding involved in regulation of presynaptic cytosolic calcium ion concentration

Organism: Bos taurus
Source: Gene Ontology annotations
Aspect: molecular function
Evidence codes: IEA electronic annotation; ISS sequence or structural similarity

The directed change of presynaptic cytosolic free calcium ion concentration in the cytosol via the reversible binding of calcium ions to calcium-binding proteins in the cytosol thereby modulating the spatial and temporal dynamics of changes in presynaptic cytosolic calcium concentrations.

Genes annotated directly (2):
- CALB2 (calbindin 2): enables, IEA; ISS
- CALB1 (calbindin 1): enables, IEA

Identifier: GO:0099534
Synonyms: calcium ion binding involved in regulation of presynaptic cytosolic calcium levels; presynaptic calcium ion buffering; regulation of presynaptic cytosolic calcium ion concentration by calcium ion buffering
Parent terms: is a calcium ion binding
